zolpidem
Homo sapiens, DSigDB

Evidence: approved drug, PubChem bioassay activity

Targets (8):
- AR (androgen receptor): Potency 29.8493 uM
- GABRA1 (gamma-aminobutyric acid type A receptor subunit alpha1): Ki 0.0267 uM; Ki 0.027 uM; Ki 0.053 uM
- GABRA2 (gamma-aminobutyric acid type A receptor subunit alpha2): Ki 0.103 uM; Ki 0.156 uM; Ki 0.16 uM; EC50 0.18 uM
- GABRA3 (gamma-aminobutyric acid type A receptor subunit alpha3): Ki 0.246 uM; Ki 0.38 uM; Ki 0.383 uM; Ki 1.85 uM
- GABRB2 (gamma-aminobutyric acid type A receptor subunit beta2): Ki 0.053 uM; EC50 0.18 uM; Ki 1.85 uM
- GABRB3 (gamma-aminobutyric acid type A receptor subunit beta3): Ki 0.0267 uM; Ki 0.027 uM; Ki 0.103 uM; Ki 0.156 uM
- GABRG2 (gamma-aminobutyric acid type A receptor subunit gamma2): Ki 0.0267 uM; Ki 0.027 uM; Ki 0.053 uM; Ki 0.103 uM
- NR3C1 (nuclear receptor subfamily 3 group C member 1): Ratio Potency (uM) 23.0141 uM; Potency 23.9145 uM
